Organism: Homo sapiens
Source: HGNC gene groups

Members (394):
CD79A, IL3RA, KIR2DL5A, CD160, PROM1, KIR2DL2, CD58, ATP1B3, TNFRSF13B, LIFR, IGSF8, IL9R, EPCAM, CD79B, TNFRSF10A, PVR, CD244, FLT3, TNFRSF10C, KIR2DS2, CD48, PDGFRB, TLR9, IL7R, GP9,
JAG1, MUC1, IL6R, CSF2RB, CXCR1, FCGR3B, CDCP1, TEK, CD55, IL21R, CSF2RA, IL4R, BMPR1A, TNFRSF4, SIGLEC1, KDR, ABCG2, TNFRSF10D, SIRPB1, MRC1, LILRA6, LILRB3, TNFSF11, ERBB2, CD6,
CD59, SELP, F11R, LILRA1, CLEC4C, CD1E, CD163, EVI2B, DPP4, TNFSF4, PECAM1, CLEC4M, CD99, PSG1, PTGDR2, TLR8, CD83, CD3D, CD248, CD207, SLC44A1, TLR10, NT5E, KLRC2, CD24,
KIR3DL3, F3, CLEC7A, TFRC, VCAM1, PI16, LILRB5, CD70, ITGAX, CD226, FCRL3, BCAM, CD300C, IL5RA, ICAM2, CEACAM6, TNFRSF18, ICOS, CD274, SIGLEC7, ADGRE2, CCR7, IL18RAP, PTPRC, CRTAM,
THY1, CTLA4, GP1BB, LILRB4, LILRB2, CD38, CD3G, BST1, IL15RA, KIR3DL1, CD320, CCR9, CD1D, SELPLG, ANPEP, IL10RA, CXCR6, TNFRSF10B, FCGR2A, CD74, LAIR1, CD37, S1PR1, IL2RB, CD40,
CD9, FGFR1, ADAM17, CCR6, CSF3R, CD109, TLR3, NCR3, IGF2R, ICAM1, RHCE, SIRPG, CD209, FZD4, LILRA5, ITGAD, ENPEP, CD53, TNFRSF9, CD72, KIR3DL2, CD47, ICAM3, TNFRSF8, FZD9,
KIR2DL1, ALK, CXCR2, KEL, SIGLEC9, CD52, LAMP1, CD276, ICOSLG, CD1A, LILRP2, FGFR4, CEACAM3, IL17RA, FCGR2C, CD27, TNFSF13, CEACAM5, GGT1, MELTF, IL1R1, L1CAM, CD44, FAS, IGLL1,
ITGA1, FASLG, CD101, KIT, CLEC4A, JAM2, CLEC9A, CD34, CD86, FCGR2B, CLEC12A, TNFRSF21, KLRK1, IL13RA2, TNFSF8, TNFRSF14, NCR2, ART1, NECTIN2, LEPR, BTN3A1, CD8A, IFNGR1, LY9, CD84,
LILRB1, ITGAM, CD5, TNFRSF11A, CD46, KIR3DP1, NRP1, SIRPA, ITGA4, SIGLEC6, CDH2, CD93, ADAM8, BSG, FCRL4, CD1C, CD7, IL2RA, NGFR, SDC2, FCRL1, NCR1, IL13RA1, VPREB1, PDGFRA,
IL6ST, CCR8, TNFSF10, LILRA3, GP1BA, TREM1, KLRD1, CD4, ACKR1, FUT3, NECTIN3, ITGA5, TNFSF14, CD36, CD180, PTPRJ, KLRB1, CD19, MME, LILRP1, CD63, FGFR3, FCGR3A, TLR1, NCAM1,
MPL, KIR2DS5, BTLA, CCR4, SDC1, CCR3, TNFRSF17, CD200, SEMA7A, CD164, CEACAM8, IGF1R, ITGAV, CEACAM1, CD3E, LY75, GYPB, FUT4, TNFRSF13C, ITGA2, CD82, SLC7A5, CD1B, PDCD1, INSR,
B3GAT1, FCER2, CDH1, KLRC1, CDH5, CLEC4D, CD300A, MS4A1, GP5, CD28, C5AR1, HAVCR1, TNFSF13B, MST1R, IL2RG, FCRL2, THBD, CD96, CD68, CCR1, ALCAM, CD177, CD8B, SLC4A1, HMMR,
PROCR, CD22, ITGB1, LILRA4, CXCR5, MSR1, ITGA6, PTGFRN, ITGB4, SLAMF6, CXCR3, ABCB1, SIGLEC5, CD81, ITGAL, TNFRSF12A, ART4, CD14, SELE, ITGB2, CLEC10A, MCAM, LAMP2, BMPR1B, LAG3,
PDCD1LG2, CD40LG, IL12RB1, IL10RB, TLR4, DDR1, MRC2, CR1, ADAM10, CD151, CD247, FZD10, SELL, LRP1, IL18R1, GYPC, CR2, TSPAN7, CD302, SLAMF1, RHD, IL1R2, RHAG, GYPA, CXCR4,
LILRA2, KIR2DL4, TNFRSF1B, CD33, ITGB3, FGFR2, CCR2, CCR5, ICAM4, KIR2DS1, TNFRSF1A, CSF1R, ENPP3, FCGR1A, ENTPD1, ADGRE5, KIR2DS4, ENG, SEMA4D, IFITM1, LAIR2, PLAUR, CD2, SLAMF8, FCAMR,
TLR2, LAMP3, KIR2DL3, ITGA2B, ITGA3, CD300E, SLAMF7, PRNP, ACE, PLXNC1, TLR6, CD80, NECTIN1, FCAR, CD69, FCRL5, BST2, ITGAE, SPN

Gene group: CD molecules (CD)
The cluster of differentiation (cluster of designation) (often abbreviated as CD) is a protocol used for the identification and investigation of cell surface molecules providing targets for immunophenotyping of cells. In terms of physiology, CD molecules can act in numerous ways, often acting as receptors or ligands (the molecule that activates a receptor) important to the cell. A signal cascade is usually initiated, altering the behavior of the cell (see cell signaling). Some CD proteins do not play a role in cell signaling, but have other functions, such as cell adhesion. References: PMID:26900471.
Identifier: HGNC group 471
